# Glaucoma

Organism: Homo sapiens
Source: Harmonizome dataset DisGeNET Gene-Phenotype Associations
Set type: phenotype
Association: gene-phenotype associations curated from genetic association studies
Measurement: genetic association by data aggregation from genome-wide association and other genetic association studies

An ocular disease, occurring in many forms, having as its primary characteristics an unstable or a sustained increase in the intraocular pressure which the eye cannot withstand without damage to its structure or impairment of its function. The consequences of the increased pressure may be manifested in a variety of symptoms, depending upon type and severity, such as excavation of the optic disk, hardness of the eyeball, corneal anesthesia, reduced visual acuity, seeing of colored halos around lights, disturbed dark adaptation, visual field defects, and headaches. (Dictionary of Visual Science, 4th ed). Increased pressure in the eyeball due to obstruction of the outflow of aqueous humor. (Experimental Factor Ontology, EFO_0000516)

Genes (2):
- OPA1 (OPA1 mitochondrial dynamin like GTPase)
- OPTN (optineurin)

Link: https://www.disgenet.org/browser/0/1/0/C0543982
